# Kindler epidermolysis bullosa

Organism: Homo sapiens
Source: Orphanet rare diseases and associated genes

A rare inherited epidermolysis bullosa (EB) characterized by skin fragility and blistering at birth followed by development of photosensitivity and progressive poikilodermatous skin changes.

Associated genes (1):
- FERMT1 (FERM domain containing kindlin 1): disease-causing germline mutation(s) (loss of function), PMID:22466645

Identifier: ORPHA:2908
Parent terms: is a Rare skin disease with inflammatory bowel disease; is a Inherited epidermolysis bullosa; is a Genetic photodermatosis; is a Rare photodermatosis
